# protein localization to nuclear inner membrane

Organism: Bos taurus
Source: Gene Ontology annotations
Aspect: biological process
Evidence codes: IBA biological aspect of ancestor; IEA electronic annotation; ISS sequence or structural similarity

A process in which a protein is transported to, or maintained in, a location within the nuclear inner membrane.

Genes annotated directly (2):
- NUP155 (nucleoporin 155): involved in, IBA
- TMEM147 (transmembrane protein 147): involved in, IEA; ISS

Identifier: GO:0036228
Parent terms: is a protein localization to membrane; is a protein localization to nuclear envelope
